PCYOX1
Homo sapiens, Enrichr library BioPlex 2017

Set type: proteins that physically interact with the named protein or belong to its complex
Resource: http://bioplex.hms.harvard.edu/

Genes (11):
- BLVRA (biliverdin reductase A)
- TRDN (triadin)
- PLAUR (plasminogen activator, urokinase receptor)
- FDPS (farnesyl diphosphate synthase)
- RHOBTB3 (Rho related BTB domain containing 3)
- DYNC2LI1 (dynein cytoplasmic 2 light intermediate chain 1)
- ANTXR1 (ANTXR cell adhesion molecule 1)
- ENTPD4 (ectonucleoside triphosphate diphosphohydrolase 4)
- DLK1 (delta like non-canonical Notch ligand 1)
- CLU (clusterin)
- UBAC2 (UBA domain containing 2)
